# flipping

Organism: Homo sapiens
Source: Harmonizome dataset GeneRIF Biological Term Annotations
Set type: biological term
Association: gene-biological term associations from literature-supported statements describing functions of genes
Measurement: association by literature curation

Genes (8):
MPG MBD4 TDG MGMT CHRM2 CD38 ATM ATR
